Negative regulation of TCF-dependent signaling by WNT ligand antagonists
Homo sapiens, miEAA, miRPathDB Reactome mature

microRNAs (2):
- hsa-miR-29a-3p
- hsa-miR-335-5p
